# 3'-tyrosyl-DNA phosphodiesterase activity

Organism: Dictyostelium discoideum
Source: Gene Ontology annotations
Aspect: molecular function
Evidence codes: IBA biological aspect of ancestor

Catalysis of the hydrolysis of 3'-phosphotyrosyl groups formed as covalent intermediates (in DNA backbone breakage) between DNA topoisomerase I and DNA.

Genes annotated directly (2):
- DDB_G0273125 (hypothetical protein): enables, IBA
- DDB_G0273869 (hypothetical protein): enables, IBA

Identifier: GO:0017005
Parent terms: is a tyrosyl-DNA phosphodiesterase activity
